Organism: Homo sapiens
Source: miEAA, miRBase Seed family mature

microRNAs (1):
hsa-miR-8074

microRNA set: UAUGGCG
